Organism: Homo sapiens
Source: Enrichr library DisGeNET
Set type: genes associated with a disease
Resource: https://www.disgenet.org

Genes (10):
- CFC1 (cryptic, EGF-CFC family member 1)
- CREB1 (cAMP responsive element binding protein 1)
- CYP19A1 (cytochrome P450 family 19 subfamily A member 1)
- CYP2B6 (cytochrome P450 family 2 subfamily B member 6)
- EGF (epidermal growth factor)
- IGF1 (insulin like growth factor 1)
- IL6 (interleukin 6)
- PELP1 (proline, glutamate and leucine rich protein 1)
- SHBG (sex hormone binding globulin)
- TRPM7 (transient receptor potential cation channel subfamily M member 7)

Set: AROMATASE EXCESS SYNDROME
